# ximelagatran

Organism: Homo sapiens
Source: Harmonizome dataset Guide to Pharmacology Chemical Ligands of Receptors
Set type: ligand (chemical)
Association: receptor-ligand (chemical) associations by expert curation
Measurement: association by literature curation

A member of the class of azetidines that is melagatran in which the carboxylic acid group has been converted to the corresponding ethyl ester and in which the amidine group has been converted to the corresponding amidoxime. A prodrug for melagatran, ximelagatran was the first orally available direct thrombin inhibitor to be brought to market as an anticoagulant, but was withdrawn in 2006 following reports of it causing liver damage. (Chemical Entities of Biological Interest Ontology, CHEBI_65172)

Genes (1):
F2

Link: http://www.guidetopharmacology.org/GRAC/LigandDisplayForward?ligandId=6381
